Organism: Drosophila melanogaster
Source: Gene Ontology annotations
Aspect: molecular function
Evidence codes: IBA biological aspect of ancestor; IDA direct assay; ISS sequence or structural similarity

Genes annotated directly (3):
- CG14511 (uncharacterized protein): enables, IBA
- Efr (ER GDP-fucose transporter): enables, IDA PMID:19948734; ISS; IBA
- frc (fringe connection): enables, IDA PMID:11533660; IDA PMID:11533661; IDA PMID:17599910; IBA

Shown not to apply (1):
- nac (neuronally altered carbohydrate): enables, IDA PMID:16344471

GO term: UDP-N-acetylglucosamine transmembrane transporter activity
Enables the transfer of a UDP-N-acetylglucosamine from one side of a membrane to the other. N-acetylglucosamine is a substance composed of N-acetylglucosamine, a common structural unit of oligosaccharides, in glycosidic linkage with uridine diphosphate.
Identifier: GO:0005462
Parent terms: is a pyrimidine nucleotide-sugar transmembrane transporter activity
